# glutathione binding

Organism: Pseudomonas aeruginosa PAO1
Source: Gene Ontology annotations
Aspect: molecular function
Evidence codes: IBA biological aspect of ancestor

Binding to glutathione; a tripeptide composed of the three amino acids cysteine, glutamic acid and glycine.

Genes annotated directly (2):
- PA2813 (glutathione S-transferase): enables, IBA
- PA2821 (glutathione S-transferase): enables, IBA

Identifier: GO:0043295
Parent terms: is a anion binding; is a modified amino acid binding; is a oligopeptide binding; is a sulfur compound binding
